lung small cell carcinoma
Mus musculus, miEAA, MNDR mature

microRNAs (2):
mmu-miR-125a-5p, mmu-miR-125b-5p
